GO term: extracellular regulation of signal transduction
Species: Drosophila melanogaster
Database: Gene Ontology annotations
Description: Any regulation of signal transduction that takes place in the extracellular region.
Identifier: GO:1900115
Synonyms: regulation of signaling pathway in extracellular region; regulation of signalling pathway in extracellular region
Parent terms: is a regulation of signal transduction
Aspect: biological process
Evidence codes: IDA direct assay

Genes annotated directly (1):
- nord (nord): involved in, IDA PMID:35037619
